Organism: Xenopus laevis
Source: Alliance of Genome Resources disease annotations
Evidence codes: IEA electronic annotation

Associated genes (2):
- armc9.L (armadillo repeat containing 9 L homeolog): implicated via orthology, IEA based on ARMC9 (Hsa)
- armc9.S (armadillo repeat containing 9 S homeolog): implicated via orthology, IEA based on ARMC9 (Hsa)

Disease: Joubert syndrome 30
A Joubert syndrome that has material basis in homozygous or compound heterozygous mutation in the ARMC9 gene on chromosome 2q37.
Identifier: DOID:0080275
Synonyms: ARMC9-RELATED CONDITION; ARMC9-RELATED DISORDERS; ARMC9-related Joubert syndrome; JBTS30
Parent terms: is a Joubert syndrome
